microRNA set: PCDHA10
Species: Homo sapiens
Database: miEAA, miRTarBase mature

microRNAs (2):
hsa-miR-181a-5p, hsa-miR-221-3p
